Organism: Xenopus laevis
Source: Alliance of Genome Resources disease annotations
Evidence codes: IEA electronic annotation

Associated genes (2):
- tnnt3.S (troponin T3, fast skeletal type S homeolog): implicated via orthology, IEA based on TNNT3 (Hsa)
- tnnt3.L (troponin T3, fast skeletal type L homeolog): implicated via orthology, IEA based on TNNT3 (Hsa)

Disease: distal arthrogryposis type 2B2
A distal arthrogryposis type 2B that has material basis in heterozygous mutation in the TNNT3 gene on chromosome 11p15.5.
Identifier: DOID:0111601
Synonyms: DA2B2; TNNT3-RELATED CONDITION
Parent terms: is a autosomal dominant disease; is a distal arthrogryposis type 2B
